# mitotic spindle assembly checkpoint signaling

Organism: Arabidopsis thaliana
Source: Gene Ontology annotations
Aspect: biological process
Evidence codes: IBA biological aspect of ancestor; IDA direct assay; IEA electronic annotation; ISS sequence or structural similarity

A mitotic cell cycle checkpoint that delays mitotic sister chromatid separation and consequently the mitotic metaphase/anaphase transition until the spindle is correctly assembled and chromosomes are attached to the spindle. Spindle assembly checkpoint signaling begins with the activated Mph family kinase, and results in the inhibition of the Anaphase Promoting Complex and its activator Sleepy/Cdc20 by the mitotic checkpoint complex (MCC).

Genes annotated directly (6):
- BUBR1 (BUB1-related (BUB1: budding uninhibited by benzymidazol 1)): acts upstream of or within, IDA PMID:19710914 | involved in, IEA; IBA
- AT5G05510 (Mad3/BUB1 homology region 1): involved in, IEA; IBA
- MAD1 (mitotic checkpoint family protein): involved in, IEA; IBA
- MAD2 (DNA-binding HORMA family protein): acts upstream of or within, IDA PMID:19710914 | involved in, IBA
- AT2G20635 (protein kinase and Mad3-BUB1-I domain-containing protein): involved in, IEA; ISS; IBA
- BUB3.1 (Transducin/WD40 repeat-like superfamily protein): acts upstream of or within, IDA PMID:19710914 | involved in, IBA

Genes annotated directly: involved in, IBA (4):
BUB3.2 AT1G69400 PPK1 ATZW10

Identifier: GO:0007094
Synonyms: mitotic cell cycle spindle assembly checkpoint; mitotic checkpoint; mitotic spindle assembly checkpoint; mitotic spindle assembly checkpoint signalling; signal transduction involved in mitotic cell cycle spindle assembly checkpoint; signal transduction involved in mitotic spindle assembly checkpoint
Parent terms: is a negative regulation of mitotic metaphase/anaphase transition; is a spindle assembly checkpoint signaling; is a mitotic spindle checkpoint signaling
